Organism: Homo sapiens
Source: Enrichr library BioPlex 2017
Set type: proteins that physically interact with the named protein or belong to its complex
Resource: http://bioplex.hms.harvard.edu/

Genes (13):
NOL12, LUC7L2, H1-6, ZC3H18, TRA2A, U2AF2, SNIP1, GSPT2, SNRNP70, CLK3, KNOP1, RPL7, CLK2

Set: SRSF12
